Organism: Xenopus tropicalis
Source: Alliance of Genome Resources disease annotations
Evidence codes: IEA electronic annotation

Associated genes (2):
- atxn2 (ataxin 2): implicated via orthology, IEA based on PBP1 (Sce)
- atxn2l (ataxin 2-like): implicated via orthology, IEA based on PBP1 (Sce)

Disease: amyotrophic lateral sclerosis type 13
An amyotrophic lateral sclerosis where a mutation that has material basis in the ATXN2 gene on chromosome 12 contributes to suscepitbility.
Identifier: DOID:0060204
Synonyms: ALS13; amyotrophic lateral sclerosis 13
Parent terms: is a amyotrophic lateral sclerosis
